# resistance to chemicals: decreased (yttrium chloride)

Organism: Saccharomyces cerevisiae S288C
Source: Saccharomyces Genome Database phenotype annotations

Genes whose perturbation gives this phenotype (55):
- ADO1 (adenosine kinase): null, systematic mutation set PMID:30233513
- APL2 (Apl2p): null, systematic mutation set PMID:30233513
- APQ13 (Apq13p): null, systematic mutation set PMID:30233513
- ARG82 (inositol polyphosphate multikinase): null, systematic mutation set PMID:30233513
- BCK1 (mitogen-activated protein kinase kinase kinase BCK1): null, systematic mutation set PMID:30233513
- BUD19 (Dubious open reading frame; unlikely to encode a functional protein, based on available experimental and comparative sequence data; not conserved in closely related Saccharomyces species; 88% of ORF overlaps the verified gene RPL39; diploid mutant displays a weak budding pattern phenotype in a systematic assay): null, systematic mutation set PMID:30233513
- BUD28 (Dubious open reading frame; unlikely to encode a functional protein, based on available experimental and comparative sequence data; not conserved in closely related Saccharomyces species; 98% of ORF overlaps the verified gene RPL22A; diploid mutant displays a weak budding pattern phenotype in a systematic assay): null, systematic mutation set PMID:30233513
- BUD30 (Dubious open reading frame; unlikely to encode a functional protein, based on available experimental and comparative sequence data; not conserved in closely related Saccharomyces species; 96% of ORF overlaps the verified gene RPC53; diploid mutant displays a weak budding pattern phenotype in a systematic assay): null, systematic mutation set PMID:30233513
- BUD31 (U2 snRNP complex subunit BUD31): null, systematic mutation set PMID:30233513
- BUR2 (Bur2p): null, systematic mutation set PMID:30233513
- CDC50 (aminophospholipid translocase regulatory protein CDC50): null, systematic mutation set PMID:30233513
- CMP2 (calcineurin catalytic subunit A): null, systematic mutation set PMID:30233513
- COG1 (Golgi transport complex subunit COG1): null, systematic mutation set PMID:30233513
- CSG2 (mannosylinositol phosphorylceramide synthase regulatory subunit): null, systematic mutation set PMID:30233513
- DBP7 (putative ATP-dependent RNA helicase): null, systematic mutation set PMID:30233513
- DDL1 (putative carboxylic ester hydrolase): null, systematic mutation set PMID:30233513
- DHH1 (DExD/H-box ATP-dependent RNA helicase DHH1): null, systematic mutation set PMID:30233513
- KTI11 (Kti11p): null, systematic mutation set PMID:30233513
- LCL1 (Lcl1p): null, systematic mutation set PMID:30233513
- LST4 (Lst4p): null, systematic mutation set PMID:30233513
- LTV1 (ribosome biogenesis protein LTV1): null, systematic mutation set PMID:30233513
- MRPL27 (mitochondrial 54S ribosomal protein mL41 MRPL27): null, systematic mutation set PMID:30233513
- PEP3 (tethering complex subunit PEP3): null, systematic mutation set PMID:30233513
- PHO4 (phosphate-sensing transcription factor PHO4): null, systematic mutation set PMID:30233513
- PHO85 (cyclin-dependent serine/threonine-protein kinase PHO85): null, systematic mutation set PMID:30233513
- RAD6 (E2 ubiquitin-conjugating protein RAD6): null, systematic mutation set PMID:30233513
- RCY1 (Rcy1p): null, systematic mutation set PMID:30233513
- RPB9 (DNA-directed RNA polymerase II core subunit RPB9): null, systematic mutation set PMID:30233513
- RPH1 (Rph1p): null, systematic mutation set PMID:30233513
- RPP2B (ribosomal protein P2 RPP2B): null, systematic mutation set PMID:30233513
- RPS16A (40S ribosomal protein uS9 RPS16A): null, systematic mutation set PMID:30233513
- RPS19B (40S ribosomal protein eS19 RPS19B): null, systematic mutation set PMID:30233513
- SFP1 (zinc-coordinating transcription factor SFP1): null, systematic mutation set PMID:30233513
- SIN4 (Sin4p): null, systematic mutation set PMID:30233513
- SMF2 (divalent metal ion transporter SMF2): null, systematic mutation set PMID:30233513
- SSZ1 (ribosome-associated complex protein SSZ1): null, systematic mutation set PMID:30233513
- SUR1 (mannosylinositol phosphorylceramide synthase catalytic subunit SUR1): null, systematic mutation set PMID:30233513
- TIF3 (Tif3p): null, systematic mutation set PMID:30233513
- TLG2 (t-SNARE syntaxin TLG2): null, systematic mutation set PMID:30233513
- UBA4 (Uba4p): null, systematic mutation set PMID:30233513
- VMA16 (H(+)-transporting V0 sector ATPase subunit c''): null, systematic mutation set PMID:30233513
- VMA21 (Vma21p): null, systematic mutation set PMID:30233513
- VMA22 (Vma22p): null, systematic mutation set PMID:30233513
- VMA7 (H(+)-transporting V1 sector ATPase subunit F): null, systematic mutation set PMID:30233513
- VPS1 (dynamin-like GTPase VPS1): null, systematic mutation set PMID:30233513
- VPS51 (Vps51p): null, systematic mutation set PMID:30233513
- VPS52 (Vps52p): null, systematic mutation set PMID:30233513
- VPS54 (Vps54p): null, systematic mutation set PMID:30233513
- VPS74 (Vps74p): null, systematic mutation set PMID:30233513
- YCL007C: null, systematic mutation set PMID:30233513
- YDR444W (putative hydrolase): null, systematic mutation set PMID:30233513
- YGR160W: null, systematic mutation set PMID:30233513
- YLR374C: null, systematic mutation set PMID:30233513
- YML057C-A: null, systematic mutation set PMID:30233513
- YNL235C: null, systematic mutation set PMID:30233513

Parent terms: is a resistance to chemicals: decreased
